MP:0005032 abnormal ectoplacental cone morphology
Mus musculus, Enrichr library MGI Mammalian Phenotype 2017

Set type: genes associated with a phenotype

Genes (16):
- Rangap1 (RAN GTPase activating protein 1)
- Prl4a1 (prolactin family 4, subfamily a, member 1)
- Ptbp1 (polypyrimidine tract binding protein 1)
- Smad2 (SMAD family member 2)
- Dnmt3l (DNA methyltransferase 3-like)
- Erf (Ets2 repressor factor)
- Cr1l (complement C3b/C4b receptor 1 like)
- Cxxc1 (CXXC finger protein 1)
- Lama1 (laminin, alpha 1)
- Aurkb (aurora kinase B)
- Hemk2 (HemK methyltransferase 2, ETF1 glutamine and histone H4 lysine)
- Dhx9 (DExH-box helicase 9)
- Atad3a (ATPase family, AAA domain containing 3A)
- Terf1 (telomeric repeat binding factor 1)
- Fbxl5 (F-box and leucine-rich repeat protein 5)
- Tsix (X (inactive)-specific transcript, opposite strand)
